Organism: Xenopus laevis
Source: Xenbase phenotype annotations

Genes whose perturbation gives this phenotype (4):
- fzd7.S (frizzled class receptor 7 S homeolog): morpholino injection PMID:23562607
- bmpr1a.S (bone morphogenetic protein receptor type 1A S homeolog): mRNA injection PMID:26593959
- fzd7.L (frizzled class receptor 7 L homeolog): morpholino injection PMID:23562607
- bmpr1a.L (bone morphogenetic protein receptor type 1A L homeolog): mRNA injection PMID:26593959

Phenotype: abnormal canonical Wnt signaling pathway
Abnormal canonical Wnt signaling pathway.
Identifier: XPO:0131702
